microRNA set: Stomach cancer
Species: Homo sapiens
Database: miEAA, MNDR precursor

microRNAs (275):
hsa-mir-375, hsa-mir-514a-3, hsa-mir-488, hsa-mir-518a-1, hsa-let-7a-2, hsa-mir-514a-2, hsa-mir-302a, hsa-mir-9-3, hsa-mir-181a-1, hsa-mir-7-2, hsa-mir-18a, hsa-mir-518a-2, hsa-mir-486-1, hsa-mir-29b-1, hsa-mir-376a-2, hsa-mir-524, hsa-mir-373, hsa-mir-20a, hsa-mir-335, hsa-mir-206, hsa-mir-181b-1, hsa-mir-34c, hsa-mir-153-2, hsa-mir-27a, hsa-mir-29a,
hsa-mir-516a-2, hsa-mir-194-2, hsa-mir-133a-1, hsa-mir-570, hsa-mir-212, hsa-mir-92a-1, hsa-mir-199b, hsa-mir-26a-2, hsa-mir-21, hsa-mir-1-1, hsa-mir-183, hsa-mir-106b, hsa-mir-874, hsa-mir-125b-1, hsa-mir-145, hsa-mir-320c-2, hsa-mir-24-2, hsa-mir-342, hsa-mir-148b, hsa-mir-150, hsa-mir-1284, hsa-mir-512-1, hsa-mir-185, hsa-mir-661, hsa-mir-124-1,
hsa-mir-221, hsa-mir-143, hsa-mir-1302-8, hsa-mir-516a-1, hsa-mir-1302-6, hsa-mir-520c, hsa-mir-941-3, hsa-mir-129-1, hsa-mir-3130-2, hsa-mir-153-1, hsa-mir-1233-1, hsa-mir-497, hsa-mir-17, hsa-mir-200c, hsa-mir-513a-1, hsa-mir-15a, hsa-mir-95, hsa-mir-526a-1, hsa-mir-941-1, hsa-mir-192, hsa-mir-302d, hsa-mir-105-2, hsa-mir-519a-2, hsa-mir-200a, hsa-mir-32,
hsa-mir-526a-2, hsa-mir-296, hsa-mir-124-2, hsa-mir-378d-2, hsa-mir-10b, hsa-mir-155, hsa-let-7g, hsa-mir-29c, hsa-mir-494, hsa-mir-550b-1, hsa-mir-215, hsa-mir-550a-2, hsa-mir-329-1, hsa-mir-449b, hsa-mir-550b-2, hsa-mir-152, hsa-mir-16-1, hsa-mir-376c, hsa-mir-370, hsa-mir-151a, hsa-mir-125b-2, hsa-mir-302b, hsa-mir-514a-1, hsa-mir-320b-2, hsa-mir-20b,
hsa-mir-128-2, hsa-mir-23b, hsa-mir-146b, hsa-let-7a-3, hsa-mir-1302-4, hsa-mir-1-2, hsa-mir-92a-2, hsa-mir-302e, hsa-mir-7-1, hsa-mir-200b, hsa-mir-513b, hsa-mir-26b, hsa-mir-517a, hsa-mir-138-1, hsa-mir-211, hsa-mir-302f, hsa-mir-328, hsa-mir-184, hsa-mir-520d, hsa-mir-146a, hsa-mir-1302-7, hsa-mir-320d-2, hsa-mir-320d-1, hsa-mir-210, hsa-mir-548d-1,
hsa-mir-509-3, hsa-mir-103a-2, hsa-mir-7-3, hsa-mir-449c, hsa-mir-196b, hsa-mir-9-1, hsa-mir-605, hsa-mir-129-2, hsa-let-7b, hsa-mir-744, hsa-mir-1302-5, hsa-mir-130a, hsa-mir-433, hsa-mir-320c-1, hsa-mir-130b, hsa-mir-421, hsa-mir-640, hsa-mir-135a-2, hsa-mir-520f, hsa-mir-140, hsa-mir-627, hsa-mir-148a, hsa-mir-142, hsa-let-7f-2, hsa-mir-509-2,
hsa-mir-204, hsa-mir-601, hsa-mir-512-2, hsa-mir-1285-1, hsa-mir-378d-1, hsa-mir-223, hsa-mir-103b-1, hsa-mir-199a-2, hsa-mir-16-2, hsa-mir-191, hsa-mir-194-1, hsa-mir-30c-1, hsa-mir-31, hsa-mir-548a-3, hsa-mir-519a-1, hsa-mir-410, hsa-mir-218-2, hsa-mir-577, hsa-mir-137, hsa-mir-451a, hsa-mir-107, hsa-mir-25, hsa-mir-493, hsa-mir-125a, hsa-mir-101-1,
hsa-mir-1285-2, hsa-mir-196a-1, hsa-mir-181b-2, hsa-mir-574, hsa-mir-371a, hsa-mir-450a-1, hsa-mir-9-2, hsa-mir-521-1, hsa-mir-450a-2, hsa-mir-650, hsa-mir-548d-2, hsa-mir-550a-1, hsa-mir-100, hsa-mir-429, hsa-mir-448, hsa-mir-544a, hsa-mir-33b, hsa-mir-218-1, hsa-mir-199a-1, hsa-mir-509-1, hsa-mir-187, hsa-mir-133a-2, hsa-mir-376a-1, hsa-mir-516b-1, hsa-mir-127,
hsa-mir-186, hsa-mir-515-1, hsa-let-7a-1, hsa-mir-301b, hsa-mir-374b, hsa-mir-329-2, hsa-mir-363, hsa-mir-1302-1, hsa-mir-340, hsa-mir-372, hsa-mir-409, hsa-mir-378a, hsa-mir-182, hsa-mir-24-1, hsa-mir-513a-2, hsa-mir-301a, hsa-mir-519e, hsa-mir-3130-1, hsa-mir-520a, hsa-mir-138-2, hsa-let-7f-1, hsa-mir-629, hsa-mir-3179-1, hsa-mir-1302-2, hsa-mir-128-1,
hsa-mir-224, hsa-mir-105-1, hsa-mir-132, hsa-mir-34b, hsa-mir-19a, hsa-mir-195, hsa-mir-181c, hsa-mir-151b, hsa-mir-550a-3, hsa-mir-29b-2, hsa-mir-320b-1, hsa-mir-515-2, hsa-mir-1290, hsa-mir-658, hsa-mir-139, hsa-mir-103a-1, hsa-mir-216b, hsa-mir-548a-2, hsa-mir-490, hsa-mir-124-3, hsa-mir-203a, hsa-mir-320a, hsa-mir-521-2, hsa-mir-101-2, hsa-mir-548a-1,
hsa-mir-193b, hsa-mir-149, hsa-mir-3179-2, hsa-mir-30c-2, hsa-mir-103b-2, hsa-mir-503, hsa-mir-222, hsa-mir-302c, hsa-mir-181a-2, hsa-mir-1228, hsa-mir-214, hsa-mir-1266, hsa-mir-1233-2, hsa-mir-516b-2, hsa-mir-30b, hsa-mir-106a, hsa-mir-122, hsa-mir-518f, hsa-mir-941-4, hsa-mir-487b, hsa-mir-519c, hsa-mir-3179-3, hsa-mir-135a-1, hsa-mir-1302-3, hsa-mir-374a
